GO term: cell junction organization
Species: Mus musculus
Database: Gene Ontology annotations
Description: A process that is carried out at the cellular level which results in the assembly, arrangement of constituent parts, or disassembly of a cell junction. A cell junction is a specialized region of connection between two cells or between a cell and the extracellular matrix.
Identifier: GO:0034330
Synonyms: cell junction assembly and maintenance; cell junction organisation
Parent terms: is a cellular component organization
Child terms with annotated genes: cell junction assembly (282); cell junction maintenance (88); cell-cell junction organization (175); synapse organization (445); cell-substrate junction organization (46); cell junction disassembly (14)
Aspect: biological process
Further genes annotated only to more specific terms: 633
Evidence codes: IEA electronic annotation

Genes annotated directly (2):
- Afdn (afadin, adherens junction formation factor): involved in, IEA
- Myo9a (myosin IXa): involved in, IEA
